GOCC_RESPIRATORY_CHAIN_COMPLEX_III
Mus musculus, MSigDB 2026.2.Mm, GO cellular component

respiratory chain complex III

Exact source: GO:0045275

Members (10):
- Cyc1 (cytochrome c-1)
- mt-Cytb (cytochrome b, mitochondrial)
- Uqcr10 (ubiquinol-cytochrome c reductase, complex III subunit X)
- Uqcr11 (ubiquinol-cytochrome c reductase, complex III subunit XI)
- Uqcrb (ubiquinol-cytochrome c reductase binding protein)
- Uqcrc1 (ubiquinol-cytochrome c reductase core protein 1)
- Uqcrc2 (ubiquinol cytochrome c reductase core protein 2)
- Uqcrfs1 (ubiquinol-cytochrome c reductase, Rieske iron-sulfur polypeptide 1)
- Uqcrh (ubiquinol-cytochrome c reductase hinge protein)
- Uqcrq (ubiquinol-cytochrome c reductase, complex III subunit VII)
